Gene set: hjurp
Species: Homo sapiens
Database: Harmonizome dataset GeneRIF Biological Term Annotations
Description: Holliday junction recognition protein.  (NCBI Entrez Gene Database, 55355)
Set type: biological term
Association: gene-biological term associations from literature-supported statements describing functions of genes
Measurement: association by literature curation

Genes (9):
- H4C16 (H4 histone 16)
- CENPA (centromere protein A)
- WDHD1 (WD repeat and HMG-box DNA binding protein 1)
- PDLIM4 (PDZ and LIM domain 4)
- EDNRB (endothelin receptor type B)
- HJURP (Holliday junction recognition protein)
- CHAF1B (chromatin assembly factor 1 subunit B)
- TP53 (tumor protein p53)
- OIP5 (Opa interacting protein 5)
